microRNA: rno-miR-34a
Species: Rattus norvegicus
Database: miRecords validated targets

Validated targets (3):
- E2f3 (E2F transcription factor 3): PMID 19167416
- Inhbb (inhibin subunit beta B): PMID 21655280
- Tagln (transgelin): PMID 18258830
